HECTD2 (Homo sapiens): relations recorded in MSigDB transcription factor motif sets

HECTD2 has its expression controlled by CDX2; DBP; ESRRA; FOXO4; HMGA1; MAFG; MECOM; NF1; NFE2L1; NFIL3; REPIN1; SRY; STAT6; TCF3; TFDP1.